increased spleen germinal center size
Mus musculus, Mouse Genome Informatics, Mammalian Phenotype annotations of single-gene genotypes

greater size of spleen secondary B follicles where rapid B-cell proliferation, somatic hypermutation, and selection for antigen binding occurs

Identifier: MP:0008483
Synonyms: increased spleen follicle center size; increased spleen follicle centre size; increased spleen GC size; increased spleen germinal centre size; increased splenic germinal center size; increased splenic germinal centre size
Parent terms: is a abnormal spleen germinal center morphology

Genes whose perturbation gives this phenotype (21):
- Bank1 (B cell scaffold protein with ankyrin repeats 1): Bank1<tm1Kuro>/Bank1<tm1Kuro> PMID:16546095
- Becn1 (beclin 1, autophagy related): Becn1<tm1Blev>/Becn1<+> PMID:14638851
- Cd209a (CD209a antigen): Cd209a<tm1.1Cfg>/Cd209a<tm1.1Cfg> PMID:23118208
- Efhd2 (EF hand domain containing 2): Efhd2<tm1(KOMP)Vlcg>/Efhd2<tm1(KOMP)Vlcg> PMID:25092375
- Fcamr (Fc receptor, IgA, IgM, high affinity): Fcamr<tm1Shib>/Fcamr<tm1Shib> PMID:19549827; Fcamr<tm2Shib>/Fcamr<tm2Shib> PMID:19549827
- Lgals9 (lectin, galactose binding, soluble 9): Lgals9<tm1.1Cfg>/Lgals9<tm1.1Cfg> PMID:23118208
- Mapkapk2 (MAP kinase-activated protein kinase 2): Mapkapk2<tm1Mgl>/Mapkapk2<tm1Mgl> PMID:10559880
- Mir146 (microRNA 146): Mir146<tm2.1Bal>/Mir146<tm2.1Bal> PMID:21555486
- Ncoa3 (nuclear receptor coactivator 3): Ncoa3<tm1Jxu>/Ncoa3<tm1Jxu> PMID:16675958
- Ociad1 (OCIA domain containing 1): Ociad1<tm1.1Msin>/Ociad1<tm1.1Msin> PMID:30952670
- Pkn1 (protein kinase N1): Pkn1<tm1Kik>/Pkn1<tm1Kik> PMID:23223530
- Ptpn22 (protein tyrosine phosphatase, non-receptor type 22 (lymphoid)): Ptpn22<tm1.1Kas>/Ptpn22<tm1.1Kas> PMID:21841778; Ptpn22<tm1.1Draw>/Ptpn22<tm1.1Draw> PMID:23619366; Ptpn22<tm1.1Draw>/Ptpn22<+> PMID:23619366
- Rgs13 (regulator of G-protein signaling 13): Rgs13<tm1.1Jhk>/Rgs13<tm1.1Jhk> PMID:23533672
- S1pr2 (sphingosine-1-phosphate receptor 2): S1pr2<tm1Ajml>/S1pr2<tm1Ajml> PMID:19903857
- Scarf1 (scavenger receptor class F, member 1): Scarf1<tm1Tkms>/Scarf1<tm1Tkms> PMID:23892722
- St3gal2 (ST3 beta-galactoside alpha-2,3-sialyltransferase 2): St3gal2<tm1Jxm>/St3gal2<tm1Jxm> PMID:23118208
- St6galnac2 (ST6 (alpha-N-acetyl-neuraminyl-2,3-beta-galactosyl-1,3)-N-acetylgalactosaminide alpha-2,6-sialyltransferase 2): St6galnac2<tm1.1Cfg>/St6galnac2<tm1.1Cfg> PMID:23118208
- Tnfrsf13b (tumor necrosis factor receptor superfamily, member 13b): Tnfrsf13b<tm1Vmd>/Tnfrsf13b<tm1Vmd> PMID:11429549
- Tnfrsf21 (tumor necrosis factor receptor superfamily, member 21): Tnfrsf21<tm1Ddy>/Tnfrsf21<tm1Ddy> PMID:12515813
- Tnfsf13 (tumor necrosis factor (ligand) superfamily, member 13): Tnfsf13<tm1Geha>/Tnfsf13<tm1Geha> PMID:14988498
- Tyrobp (TYRO protein tyrosine kinase binding protein): Tyrobp<tm1Ttk>/Tyrobp<tm1Ttk> PMID:21727189
